# protein localization to nuclear envelope

Organism: Arabidopsis thaliana
Source: Gene Ontology annotations
Aspect: biological process
Evidence codes: IDA direct assay; IEA electronic annotation; IMP mutant phenotype

A process in which a protein is transported to, or maintained at, a location within a nuclear envelope.

Genes annotated directly (2):
- SUN1 (SAD1/UNC-84 domain protein 1): acts upstream of or within, IMP PMID:22270916 | involved in, IDA PMID:24667841; IEA
- SUN2 (SAD1/UNC-84 domain protein 2): acts upstream of or within, IMP PMID:22270916 | involved in, IDA PMID:24667841; IEA

Further genes annotated to more specific terms (2):
AT1G24310, NUP155

Identifier: GO:0090435
Synonyms: protein localization in nuclear envelope
Parent terms: is a protein localization to nucleus
Child terms with annotated genes: protein localization to nuclear inner membrane (2)
